Organism: Xenopus tropicalis
Source: Alliance of Genome Resources disease annotations
Evidence codes: IEA electronic annotation

Associated genes (1):
- tp53rk (TP53 regulating kinase): implicated via orthology, IEA based on TP53RK (Hsa)

Disease: Galloway-Mowat syndrome 4
A Galloway-Mowat syndrome that has material basis in homozygous or compound heterozygous mutation in the TP53RK gene on chromosome 20q13.
Identifier: DOID:0080246
Synonyms: GAMOS4; TP53RK-RELATED CONDITION
Parent terms: is a autosomal recessive disease; is a Galloway-Mowat syndrome
